Organism: Homo sapiens
Source: DisGeNET, all sources
Class: Congenital Abnormality

Score 0.3 or more (1):
- GJB2 (gap junction protein beta 2)

Score below 0.1, mostly text-mined (8):
LORICRIN BCL2 GCLC GCLM LOXL2 SLC3A2 SLC7A5 MVP

Disease: Mutilating keratoderma
UMLS: C0265964
